Organism: Homo sapiens
Source: Probes & Drugs

Targets (17):
- ALDH1A1 (aldehyde dehydrogenase 1 family member A1): biochemical pActivity 5.65
- ALOX12 (arachidonate 12-lipoxygenase, 12S type): biochemical pActivity 4.55
- APBA1 (amyloid beta precursor protein binding family A member 1): biochemical pActivity 5.28
- APOBEC3G (apolipoprotein B mRNA editing enzyme catalytic subunit 3G): biochemical pActivity 4.99
- CACNA1B (calcium voltage-gated channel subunit alpha1 B): biochemical pActivity 5.28
- FBXO3 (F-box protein 3): biochemical pActivity 4.75
- FFP: biochemical pActivity 4.9
- FTL (ferritin light chain): biochemical pActivity 4.6
- GLA (galactosidase alpha): biochemical pActivity 5.2
- HPGD (15-hydroxyprostaglandin dehydrogenase): biochemical pActivity 5.55
- IMPA1 (inositol monophosphatase 1): biochemical pActivity 7.7
- KDM4E (lysine demethylase 4E): biochemical pActivity 4.95
- MAPT (microtubule associated protein tau): biochemical pActivity 4.7
- MPI (mannose phosphate isomerase): biochemical pActivity 4.73
- PF3D7_1443900: biochemical pActivity 5.48
- RORC (RAR related orphan receptor C): biochemical pActivity 4.68
- TGR: biochemical pActivity 4.25

Compound: PD228962
